GO term: FAD binding
Species: Nakaseomyces glabratus CBS 138
Database: Gene Ontology annotations
Description: Binding to the oxidized form, FAD, of flavin-adenine dinucleotide, the coenzyme or the prosthetic group of various flavoprotein oxidoreductase enzymes.
Identifier: GO:0071949
Synonyms: oxidized flavin adenine dinucleotide binding; oxidized flavine-adenine dinucleotide binding
Parent terms: is a flavin adenine dinucleotide binding
Aspect: molecular function
Evidence codes: IEA electronic annotation

Genes annotated directly: enables, IEA (5):
CAGL0I02530g, CAGL0F08239g, CAGL0A03014g, CAGL0H06919g, CAGL0A03740g
